Organism: Homo sapiens
Source: Enrichr library Pfam Domains 2019
Set type: genes whose proteins contain a domain or belong to a family
Resource: https://pfam.xfam.org/

Genes (9):
- ATL2 (atlastin GTPase 2)
- ATL3 (atlastin GTPase 3)
- GBP1 (guanylate binding protein 1)
- GBP2 (guanylate binding protein 2)
- GBP3 (guanylate binding protein 3)
- GBP4 (guanylate binding protein 4)
- GBP5 (guanylate binding protein 5)
- GBP6 (guanylate binding protein family member 6)
- GBP7 (guanylate binding protein 7)

Gene list: GBP C
